# E2F4

Organism: Homo sapiens
Source: miEAA, NPInter precursor

microRNAs (2):
hsa-mir-98, hsa-mir-150
